Organism: Aspergillus nidulans FGSC A4
Source: Gene Ontology annotations
Aspect: molecular function
Evidence codes: IBA biological aspect of ancestor; IEA electronic annotation; IMP mutant phenotype; ISS sequence or structural similarity

Genes annotated directly (1):
- pgkA: enables, IMP PMID:8431952; IBA; IEA; ISS

GO term: phosphoglycerate kinase activity
Catalysis of the reaction: 3-phospho-D-glycerate + ATP = 3-phospho-D-glyceroyl phosphate + ADP + H+.
Identifier: GO:0004618
Parent terms: is a kinase activity; is a phosphotransferase activity, carboxyl group as acceptor
